Organism: Homo sapiens
Source: Harmonizome dataset GO Molecular Function Annotations
Set type: molecular function
Association: gene-molecular function associations from curated gene annotations
Measurement: association by literature curation

Genes (18):
APBB1, GHR, BAIAP2, GAREM1, WBP4, CCND1, PRPF40A, BAIAP2L1, TCERG1, ITSN1, CSK, ABI2, NEDD4, RABAC1, ABL1, CYLD, PFN1, YAP1

Gene list: proline-rich region binding
Interacting selectively and non-covalently with a proline-rich region, i.e. a region that contains a high proportion of proline residues, in a protein. (Gene Ontology, GO_0070064)
Link: http://amigo.geneontology.org/amigo/term/GO:0070064
